Organism: Homo sapiens
Source: Harmonizome dataset Rummagene Transcription Factor Associations 2026
Set type: transcription factor
Association: gene-transcription factor associations from automated text-mining of biomedical literature
Measurement: association by text-mining

Genes (57):
AIRIM, ALG5, APEX1, ARL6IP6, ATOSA, BTG2, CCR2, CCS, CD320, CD4, CHAMP1, CPED1, CSF2RA, ERGIC2, GLO1, GNA15, HINT2, HLA-DMB, HLA-DRB1, IFNAR2, KDELR2, LY9, MFSD2A, NDUFV2, NFX1,
NUDT1, NUDT22, NUP160, PACC1, PDCD4, POLD2, PRAG1, QDPR, RPN2, SCARB2, SCMH1, SERTAD2, SH2D3C, SLC29A3, SLC35H1, SLC3A2, SND1, SPCS2, SRPRA, SSR4, TAGLN2, TASL, THBD, TLR10, TM9SF2,
TMED9, TMEM14C, TMEM268, UBL7, WDR74, ZBTB33, ZNRF2

Gene set: PMC11665843-SYB2-18-218-s001.pdf-141-ZBTB10_ZBTB10
Study: PMC11665843
